Cell type: Macrophages, Gland
Species: Mus musculus
Database: singleCellBase
Papers: Single-cell transcriptomics of 20 Mouse organs creates a Tabula Muris | Single-cell RNA-sequencing analysis of estrogenand endocrine-disrupting chemical-induced reorganization of Mouse mammary gland | Tissue-resident macrophages promote extracellular matrix homeostasis in the mammary gland stroma of nulliparous Mouse | Single-Cell RNA-seq Reveals Obesity-Induced Alterations in the Brca1-Mutated Mammary Gland Microenvironment
Tissue: Gland

Markers, PMID 30283141 (3):
- Csf1r (colony stimulating factor 1 receptor)
- Cd74 (CD74 antigen (invariant polypeptide of major histocompatibility complex, class II antigen-associated))
- Cd14 (CD14 antigen)

Markers, PMID 31701034 (1):
- Fcgr1 (Fc receptor, IgG, high affinity I)

Markers, PMID 32479261 (4):
Cd14, Cd68, Csf1r, Mafb

Markers, PMID 32785175 (5):
- Retnla (resistin like alpha)
- C1qb (complement component 1, q subcomponent, beta polypeptide)
- Cd163 (CD163 antigen)
- Cd14 (CD14 antigen)
- Cd68 (CD68 antigen)
